Set: Drusen
Species: Homo sapiens
Database: Enrichr library DisGeNET
Set type: genes associated with a disease
Resource: https://www.disgenet.org

Genes (45):
- CRYAB (crystallin alpha B)
- VEGFA (vascular endothelial growth factor A)
- ABCA1 (ATP binding cassette subfamily A member 1)
- CCL2 (C-C motif chemokine ligand 2)
- CFHR1 (complement factor H related 1)
- CD59 (CD59 molecule (CD59 blood group))
- OXA1L (OXA1L mitochondrial inner membrane insertase)
- AOPEP (aminopeptidase O (putative))
- PTGS2 (prostaglandin-endoperoxide synthase 2)
- AMD1 (adenosylmethionine decarboxylase 1)
- APOB (apolipoprotein B)
- CFH (complement factor H)
- ACE (angiotensin I converting enzyme)
- SERPING1 (serpin family G member 1)
- RPE65 (retinoid isomerohydrolase RPE65)
- APP (amyloid beta precursor protein)
- ANXA2 (annexin A2)
- IMPG1 (interphotoreceptor matrix proteoglycan 1)
- FHL1 (four and a half LIM domains 1)
- C5 (complement C5)
- MME (membrane metalloendopeptidase)
- ALB (albumin)
- LIPC (lipase C, hepatic type)
- TIMP3 (TIMP metallopeptidase inhibitor 3)
- NFE2L2 (NFE2 like bZIP transcription factor 2)
- SOD1 (superoxide dismutase 1)
- ARMS2 (age-related maculopathy susceptibility 2)
- APOE (apolipoprotein E)
- PLXNA2 (plexin A2)
- ELN (elastin)
- RLBP1 (retinaldehyde binding protein 1)
- CFB (complement factor B)
- AMD1P2 (adenosylmethionine decarboxylase 1 pseudogene 2)
- EFEMP1 (EGF-like fibulin extracellular matrix protein 1)
- HPLH1 (hemophagocytic lymphohistiocytosis 1)
- HTRA1 (HtrA serine peptidase 1)
- CXCL11 (C-X-C motif chemokine ligand 11)
- GABPA (GA binding protein transcription factor subunit alpha)
- RPE (ribulose-5-phosphate-3-epimerase)
- APCS (amyloid P component, serum)
- CFHR3 (complement factor H related 3)
- FBLN5 (fibulin 5)
- RGR (retinal G protein coupled receptor)
- MFRP (membrane frizzled-related protein)
- VTN (vitronectin)
